Organism: Mus musculus
Source: miEAA, miRWalk GO mature

microRNAs (9):
- mmu-miR-24-3p
- mmu-miR-30e-5p
- mmu-miR-541-5p
- mmu-miR-1a-3p
- mmu-miR-19b-3p
- mmu-miR-223-3p
- mmu-miR-340-5p
- mmu-miR-301b-3p
- mmu-miR-124-3p

microRNA set: GO0030898 actin dependent atpase activity
